microRNA set: GO0008035 high density lipoprotein particle binding
Species: Homo sapiens
Database: miEAA, miRWalk GO mature

microRNAs (12):
- hsa-miR-335-5p
- hsa-miR-34a-5p
- hsa-miR-96-5p
- hsa-miR-877-3p
- hsa-miR-185-5p
- hsa-miR-92a-3p
- hsa-miR-155-5p
- hsa-miR-615-3p
- hsa-miR-223-3p
- hsa-miR-221-3p
- hsa-miR-324-5p
- hsa-miR-26b-5p
